glycerophosphocholine phosphodiesterase activity
Escherichia coli K-12, Gene Ontology annotations

Catalysis of the reaction: H2O + L-1-glycero-3-phosphocholine = glycerol-3-phosphate + choline.

Identifier: GO:0047389
Parent terms: is a phosphoric diester hydrolase activity
Aspect: molecular function
Evidence codes: IBA biological aspect of ancestor; IDA direct assay

Genes annotated directly (1):
- ugpQ (glycerophosphodiester phosphodiesterase UgpQ): enables, IDA PMID:18083802; IBA
